Neurodevelopmental Disorder with Hypotonia, Microcephaly, and Seizures
Homo sapiens, Rat Genome Database disease ontology annotations

Autosomal recessive disorder characterized by global developmental delay with axial hypotonia, inability to sit or walk, and severely impaired intellectual development with absent language. (OMIM)

Identifier: DOID:9008601
Synonyms: NEDHYMS
Parent terms: is a microcephaly; is a visual epilepsy; is a Neurodevelopmental Disorders; is a Muscle Hypotonia
Evidence codes: IAGP association of genotype and phenotype

Genes annotated directly (1):
- ADARB1 (adenosine deaminase RNA specific B1): IAGP from ClinVar; IAGP from OMIM; IAGP from ClinVar PMID:25741868
